Organism: Homo sapiens
Source: Harmonizome dataset Pathway Commons Protein-Protein Interactions
Set type: interacting protein
Association: protein-protein associations from low-throughput or high-throughput protein-protein interaction data
Measurement: association by data aggregation

Genes (8):
MYO5A, RPH3A, RAB27B, RAB10, RAB27A, UBC, CUL2, ACTA1

Set: MLPH
melanophilin. This gene encodes a member of the exophilin subfamily of Rab effector proteins. The protein forms a ternary complex with the small Ras-related GTPase Rab27A in its GTP-bound form and the motor protein myosin Va. A similar protein complex in mouse functions to tether pigment-producing organelles called melanosomes to the actin cytoskeleton in melanocytes, and is required for visible pigmentation in the hair and skin. A mutation in this gene results in Griscelli syndrome type 3, which is characterized by a silver-gray hair color and abnormal pigment distribution in the hair shaft. Several alternatively spliced transcript variants encoding different isoforms have been found for this gene. [provided by RefSeq, Jul 2013] (NCBI Entrez Gene Database, 79083)
Link: http://www.ncbi.nlm.nih.gov/gene/79083
